Organism: Mus musculus
Source: CellMarker 2.0
Tissue: Embryonic heart
Condition: normal

Marker genes (1):
- Acta2 (actin alpha 2, smooth muscle, aorta): experiment (PMID 34694145)

Cell type: Early cardiac cell, Embryonic heart
Papers: CARMN Is an Evolutionarily Conserved Smooth Muscle Cell-Specific LncRNA That Maintains Contractile Phenotype by Binding Myocardin. Circulation 2021 (PMID 34694145)
